WASH3P (Homo sapiens): relations recorded in curated interaction databases

WASH3P interacts with ACTB (BioGRID) [PMID 33961781]; ACTBL2 (BioGRID) [PMID 33961781]; ANPEP (BioGRID) [PMID 34709727]; APP (BioGRID) [PMID 21832049]; CAPZA1 (BioGRID) [PMID 33961781]; CAPZA2 (IntAct/BioGRID) [PMID 26186194, 28514442, 33961781]; CAPZB (BioGRID) [PMID 33961781]; COP1 (BioGRID) [PMID 33961781]; EGFR (IntAct/BioGRID) [PMID 35384245]; HNRNPH1 (BioGRID) [PMID 26760575]; HORMAD2 (BioGRID) [PMID 33961781]; IFITM1 (BioGRID) [PMID 34709727]; IFITM3 (BioGRID) [PMID 34709727]; INSYN1 (BioGRID) [PMID 33961781]; LBR (IntAct/BioGRID) [PMID 30021884]; NAPG (BioGRID) [PMID 33961781]; NUP62CL (BioGRID) [PMID 33961781]; PER2 (BioGRID) [PMID 33961781]; POTEI (BioGRID) [PMID 33961781]; RABGAP1 (BioGRID) [PMID 33961781]; SNAP29 (BioGRID) [PMID 33961781]; SNX27 (BioGRID) [PMID 34315543]; STK40 (BioGRID) [PMID 33961781]; TFRC (BioGRID) [PMID 34709727]; TGOLN2 (IntAct/BioGRID) [PMID 29568061].
WASH3P interacts with TPM3 (BioGRID) [PMID 25416956, 25910212]; TRIM67 (BioGRID) [PMID 36215168]; VAMP2 (BioGRID) [PMID 33961781]; VAMP3 (BioGRID) [PMID 33961781]; VAMP4 (BioGRID) [PMID 33961781]; VPS35 (IntAct) [PMID 24980502]; VTI1B (BioGRID) [PMID 33961781]; WASH4P (BioGRID) [PMID 33961781]; WASHC1 (BioGRID) [PMID 33961781]; WASHC2A (BioGRID) [PMID 33961781]; WASHC2C (BioGRID) [PMID 33961781]; WASHC3 (IntAct/BioGRID) [PMID 28514442, 33961781]; WASHC4 (BioGRID) [PMID 33961781]; WASHC5 (BioGRID) [PMID 33961781]; ZRANB1 (BioGRID) [PMID 35944360].
WASH3P is in a complex with WASHC2A (IntAct) [PMID 14681455, 18159949, 23721880]; WASHC2C (IntAct) [PMID 14681455, 18159949, 23721880]; WASHC3 (IntAct) [PMID 14681455, 18159949, 23721880]; WASHC4 (IntAct) [PMID 14681455, 18159949, 23721880]; WASHC5 (IntAct) [PMID 14681455, 18159949, 23721880].